positive regulation of T cell receptor signaling pathway
Macaca mulatta, Gene Ontology annotations

Any process that activates or increases the frequency, rate or extent of signaling pathways initiated by the cross-linking of an antigen receptor on a T cell.

Identifier: GO:0050862
Synonyms: positive regulation of T cell receptor signalling pathway; positive regulation of T lymphocyte receptor signaling pathway; positive regulation of T lymphocyte receptor signalling pathway; positive regulation of T-cell receptor signaling pathway; positive regulation of T-lymphocyte receptor signaling pathway; positive regulation of T-lymphocyte receptor signalling pathway
Parent terms: is a regulation of T cell receptor signaling pathway; is a positive regulation of antigen receptor-mediated signaling pathway
Regulates: positively regulates T cell receptor signaling pathway
Aspect: biological process
Evidence codes: IBA biological aspect of ancestor; IEA electronic annotation

Genes annotated directly (5):
- CARD11 (caspase recruitment domain family member 11): involved in, IBA; IEA
- CD226 (CD226 molecule): involved in, IBA; IEA
- NECTIN2 (nectin cell adhesion molecule 2): involved in, IBA; IEA
- TESPA1 (thymocyte expressed, positive selection associated 1): involved in, IBA
- TRAT1 (T cell receptor associated transmembrane adaptor 1): involved in, IBA

Genes annotated directly: involved in, IEA (11):
PRKD2 KCNN4 UBR2 CD86 BCL10 CD28 CD81 CCR7 TAOK3 IKBKG CD80
